Relations of Homo sapiens TEX19 in MSigDB transcription factor motif sets, through Pathway Commons

TEX19 has its expression controlled by JUN; MAFG; NFE2; NFE2L2.